Organism: Homo sapiens
Source: TransmiR v3, ChIP-seq

Level 1: binding at a predicted promoter (384):
hsa-mir-498 hsa-mir-5009 hsa-mir-3195 hsa-mir-6891 hsa-mir-12119 hsa-mir-1184-3 hsa-mir-769 hsa-mir-3174 hsa-mir-149 hsa-mir-4785 hsa-mir-4497 hsa-mir-3649 hsa-mir-12135 hsa-mir-185 hsa-mir-7976 hsa-mir-4697 hsa-mir-100 hsa-mir-5696 hsa-mir-4488 hsa-mir-563 hsa-let-7i hsa-mir-6720 hsa-mir-346 hsa-mir-5703 hsa-mir-3919
hsa-mir-4525 hsa-mir-4763 hsa-mir-644a hsa-mir-8078 hsa-mir-3714 hsa-mir-548f-3 hsa-mir-3134 hsa-mir-153-1 hsa-mir-4742 hsa-mir-3648-2 hsa-mir-6794 hsa-mir-10399 hsa-mir-9898 hsa-mir-4669 hsa-mir-571 hsa-mir-629 hsa-mir-4746 hsa-mir-6131 hsa-mir-31 hsa-mir-4767 hsa-mir-124-1 hsa-mir-4680 hsa-mir-4493 hsa-mir-548u hsa-mir-4649
hsa-mir-27a hsa-mir-12122 hsa-mir-6788 hsa-mir-3675 hsa-mir-6724-3 hsa-mir-657 hsa-mir-15b hsa-mir-6760 hsa-mir-6731 hsa-let-7a-2 hsa-mir-4701 hsa-mir-3200 hsa-mir-124-2 hsa-mir-3648-1 hsa-mir-3150b hsa-mir-1207 hsa-mir-4753 hsa-mir-12132 hsa-mir-153-2 hsa-mir-4301 hsa-mir-6719 hsa-mir-5094 hsa-mir-3178 hsa-mir-9899 hsa-mir-6721
hsa-mir-1179 hsa-mir-190a hsa-mir-6716 hsa-mir-152 hsa-mir-3650 hsa-mir-3915 hsa-mir-33a hsa-mir-3139 hsa-mir-1183 hsa-mir-6813 hsa-mir-1289-1 hsa-mir-6507 hsa-mir-10526 hsa-let-7b hsa-mir-1302-3 hsa-mir-12115 hsa-mir-935 hsa-mir-1976 hsa-mir-338 hsa-mir-6879 hsa-mir-4322 hsa-mir-4507 hsa-mir-512-1 hsa-mir-4278 hsa-mir-5682
hsa-mir-7703 hsa-mir-4486 hsa-mir-3180-5 hsa-mir-3684 hsa-mir-3180-3 hsa-mir-4292 hsa-mir-4692 hsa-mir-6529 hsa-mir-6815 hsa-mir-503 hsa-mir-12128 hsa-mir-4540 hsa-mir-6724-2 hsa-mir-6796 hsa-mir-12130 hsa-mir-8058 hsa-mir-4677 hsa-mir-3188 hsa-mir-4304 hsa-mir-1283-1 hsa-mir-5684 hsa-mir-2355 hsa-mir-634 hsa-mir-4684 hsa-mir-5571
hsa-mir-181d hsa-mir-3180-1 hsa-mir-3191 hsa-mir-1272 hsa-mir-6756 hsa-mir-548t hsa-mir-4538 hsa-mir-2682 hsa-mir-3679 hsa-mir-6780b hsa-mir-6505 hsa-mir-12116 hsa-mir-6083 hsa-mir-3661 hsa-mir-5680 hsa-mir-515-2 hsa-mir-10397 hsa-mir-4514 hsa-mir-4505 hsa-mir-519e hsa-mir-6889 hsa-mir-6859-2 hsa-mir-3927 hsa-mir-10392 hsa-mir-6825
hsa-mir-520f hsa-mir-1296 hsa-mir-378i hsa-mir-7706 hsa-mir-9901 hsa-mir-4659b hsa-mir-4737 hsa-mir-1184-2 hsa-mir-6724-4 hsa-mir-3975 hsa-mir-6883 hsa-mir-548aq hsa-mir-4477b hsa-mir-10396a hsa-mir-512-2 hsa-mir-5707 hsa-let-7a-3 hsa-mir-6880 hsa-mir-4325 hsa-mir-4804 hsa-mir-193b hsa-mir-139 hsa-mir-12129 hsa-mir-30e hsa-mir-6792
hsa-mir-1234 hsa-mir-3678 hsa-mir-10400 hsa-mir-548aa-2 hsa-mir-342 hsa-mir-4768 hsa-mir-34a hsa-mir-8077 hsa-mir-7845 hsa-mir-5194 hsa-mir-5089 hsa-mir-6754 hsa-mir-4641 hsa-mir-639 hsa-mir-125b-1 hsa-mir-1305 hsa-mir-1225 hsa-mir-10394 hsa-mir-5692c-2 hsa-mir-6833 hsa-mir-6821 hsa-mir-4688 hsa-mir-4637 hsa-mir-4787 hsa-mir-4673
hsa-mir-1281 hsa-mir-6724-1 hsa-mir-572 hsa-mir-4683 hsa-mir-4705 hsa-mir-5787 hsa-mir-659 hsa-mir-6736 hsa-mir-7109 hsa-mir-3622a hsa-mir-3202-2 hsa-mir-1302-10 hsa-mir-4674 hsa-mir-132 hsa-mir-3908 hsa-mir-663b hsa-mir-604 hsa-mir-2681 hsa-mir-6829 hsa-mir-330 hsa-mir-760 hsa-mir-1243 hsa-mir-5188 hsa-mir-548au hsa-mir-4664
hsa-mir-7973-2 hsa-mir-4477a hsa-mir-548am hsa-mir-3182 hsa-mir-661 hsa-mir-3197 hsa-mir-3920 hsa-mir-4660 hsa-mir-6764 hsa-mir-1184-1 hsa-mir-4686 hsa-mir-6795 hsa-mir-5002 hsa-mir-9983 hsa-mir-6765 hsa-mir-1273h hsa-mir-548f-5 hsa-mir-766 hsa-mir-4515 hsa-mir-10523 hsa-mir-4657 hsa-mir-3198-2 hsa-mir-1303 hsa-mir-10395 hsa-mir-9903
hsa-mir-1182 hsa-mir-5699 hsa-mir-6770-2 hsa-mir-10396b hsa-mir-6858 hsa-mir-7108 hsa-mir-24-2 hsa-mir-3202-1 hsa-mir-4698 hsa-mir-1284 hsa-mir-12136 hsa-mir-3605 hsa-mir-4638 hsa-mir-16-2 hsa-mir-4537 hsa-mir-1301 hsa-mir-2116 hsa-mir-4714 hsa-mir-7112 hsa-mir-582 hsa-mir-320b-1 hsa-mir-203b hsa-mir-10a hsa-mir-7846 hsa-mir-9851
hsa-mir-8082 hsa-mir-1250 hsa-mir-219a-1 hsa-mir-193a hsa-mir-1288 hsa-mir-8065 hsa-mir-12124 hsa-mir-3180-2 hsa-mir-6860 hsa-let-7f-2 hsa-mir-4797 hsa-mir-3665 hsa-mir-8076 hsa-mir-4476 hsa-mir-4442 hsa-mir-4783 hsa-mir-486-1 hsa-mir-505 hsa-mir-4285 hsa-mir-6757 hsa-mir-4425 hsa-mir-8075 hsa-mir-4754 hsa-mir-4457 hsa-mir-128-2
hsa-mir-30c-1 hsa-mir-10401 hsa-mir-6516 hsa-mir-4665 hsa-mir-515-1 hsa-mir-1206 hsa-mir-194-2 hsa-mir-3193 hsa-mir-12133 hsa-mir-8057 hsa-mir-595 hsa-mir-4518 hsa-mir-938 hsa-mir-4794 hsa-mir-4801 hsa-mir-4678 hsa-mir-548ak hsa-mir-135b hsa-mir-12121 hsa-mir-212 hsa-mir-5688 hsa-mir-520a hsa-mir-8089 hsa-mir-3187 hsa-mir-365a
hsa-mir-3671 hsa-mir-4464 hsa-mir-7156 hsa-mir-4466 hsa-mir-4492 hsa-mir-4446 hsa-mir-943 hsa-mir-4539 hsa-mir-520e hsa-mir-137 hsa-mir-4720 hsa-mir-98 hsa-mir-519c hsa-mir-192 hsa-mir-618 hsa-mir-23a hsa-mir-301b hsa-mir-4300 hsa-mir-6511a-2 hsa-mir-4469 hsa-mir-1470 hsa-mir-130b hsa-mir-6090 hsa-mir-10398 hsa-mir-1843
hsa-mir-3921 hsa-mir-4642 hsa-mir-1323 hsa-mir-1285-2 hsa-mir-526b hsa-mir-617 hsa-mir-3161 hsa-mir-12127 hsa-mir-615 hsa-mir-1205 hsa-mir-12125 hsa-mir-4750 hsa-mir-424 hsa-mir-1244-1 hsa-mir-564 hsa-mir-181c hsa-mir-1302-9 hsa-mir-1302-2 hsa-mir-6782 hsa-mir-6089-1 hsa-mir-7-2 hsa-mir-5584 hsa-mir-944 hsa-mir-1286 hsa-mir-3926-1
hsa-mir-9-1 hsa-mir-10522 hsa-mir-6787 hsa-mir-6842 hsa-mir-95 hsa-mir-3943 hsa-mir-101-1 hsa-mir-548v hsa-mir-6129

Level 2: binding at a promoter supported by high-throughput data (512):
hsa-mir-941-1, hsa-mir-585, hsa-mir-6807, hsa-mir-636, hsa-mir-765, hsa-mir-708, hsa-mir-550a-3, hsa-mir-4259, hsa-mir-4315-1, hsa-mir-922, hsa-mir-1539, hsa-let-7g, hsa-mir-1302-4, hsa-mir-3652, hsa-mir-218-1, hsa-mir-6741, hsa-mir-6843, hsa-let-7f-1, hsa-mir-6828, hsa-mir-3128, hsa-mir-3939, hsa-mir-3136, hsa-mir-5000, hsa-mir-6717, hsa-mir-1268b,
hsa-mir-5010, hsa-mir-4651, hsa-mir-2467, hsa-mir-20a, hsa-mir-4440, hsa-mir-921, hsa-mir-5096, hsa-mir-491, hsa-mir-3680-1, hsa-mir-3151, hsa-mir-937, hsa-mir-6855, hsa-mir-1253, hsa-mir-4800, hsa-mir-3120, hsa-mir-6770-3, hsa-mir-3199-2, hsa-mir-3176, hsa-mir-4485, hsa-mir-6513, hsa-mir-5192, hsa-mir-628, hsa-mir-612, hsa-mir-548ac, hsa-mir-5006,
hsa-mir-5092, hsa-mir-1200, hsa-mir-6742, hsa-mir-29c, hsa-mir-548k, hsa-mir-3942, hsa-mir-711, hsa-mir-1825, hsa-mir-28, hsa-mir-6874, hsa-mir-576, hsa-mir-378a, hsa-mir-551b, hsa-mir-3666, hsa-mir-5191, hsa-mir-183, hsa-mir-4738, hsa-mir-4764, hsa-mir-26a-2, hsa-mir-8055, hsa-mir-4511, hsa-mir-4706, hsa-mir-3179-4, hsa-mir-6869, hsa-mir-92b,
hsa-mir-4687, hsa-mir-1204, hsa-mir-6079, hsa-mir-6784, hsa-mir-1469, hsa-mir-7847, hsa-mir-452, hsa-mir-378d-2, hsa-mir-6888, hsa-mir-578, hsa-mir-6802, hsa-mir-4640, hsa-mir-4306, hsa-mir-6779, hsa-mir-574, hsa-mir-500b, hsa-mir-3116-1, hsa-mir-6867, hsa-mir-6848, hsa-mir-590, hsa-mir-7110, hsa-mir-6791, hsa-mir-4517, hsa-mir-1302-11, hsa-mir-6165,
hsa-mir-609, hsa-mir-30b, hsa-mir-4504, hsa-mir-6830, hsa-mir-532, hsa-mir-10b, hsa-mir-548a-3, hsa-mir-6793, hsa-mir-3165, hsa-mir-6509, hsa-mir-6836, hsa-mir-96, hsa-mir-92a-1, hsa-mir-550a-2, hsa-mir-3654, hsa-mir-548b, hsa-mir-101-2, hsa-mir-4745, hsa-mir-5587, hsa-mir-1255b-2, hsa-mir-4422, hsa-mir-5585, hsa-mir-4700, hsa-mir-621, hsa-mir-3978,
hsa-mir-6797, hsa-mir-5008, hsa-mir-4639, hsa-mir-3658, hsa-mir-4758, hsa-mir-196a-1, hsa-mir-4799, hsa-mir-7150, hsa-mir-548e, hsa-mir-5691, hsa-mir-4461, hsa-mir-648, hsa-mir-4424, hsa-mir-7152, hsa-mir-6852, hsa-mir-125a, hsa-mir-4695, hsa-mir-3692, hsa-mir-3907, hsa-mir-6770-1, hsa-mir-3132, hsa-mir-7843, hsa-mir-4257, hsa-mir-1238, hsa-mir-3682,
hsa-mir-3941, hsa-mir-188, hsa-mir-6761, hsa-mir-4681, hsa-mir-6845, hsa-mir-501, hsa-mir-6766, hsa-mir-6822, hsa-mir-4479, hsa-mir-7704, hsa-mir-6837, hsa-mir-22, hsa-mir-4663, hsa-mir-3914-2, hsa-mir-6743, hsa-mir-4498, hsa-mir-4774, hsa-mir-671, hsa-mir-4676, hsa-mir-378g, hsa-mir-1229, hsa-mir-641, hsa-mir-4467, hsa-mir-4666a, hsa-mir-551a,
hsa-mir-3615, hsa-mir-6769a, hsa-mir-548n, hsa-mir-345, hsa-mir-6881, hsa-mir-1180, hsa-mir-6861, hsa-mir-5690, hsa-mir-601, hsa-mir-624, hsa-mir-4636, hsa-mir-32, hsa-mir-4729, hsa-mir-600, hsa-mir-8073, hsa-mir-3162, hsa-mir-548o-2, hsa-mir-658, hsa-mir-6075, hsa-mir-6816, hsa-mir-4644, hsa-mir-4653, hsa-mir-6790, hsa-mir-4779, hsa-mir-6800,
hsa-mir-8072, hsa-mir-6824, hsa-mir-3158-1, hsa-mir-4526, hsa-mir-6777, hsa-mir-6856, hsa-mir-663a, hsa-mir-6729, hsa-mir-1273g, hsa-mir-4634, hsa-mir-640, hsa-mir-6762, hsa-mir-320a, hsa-mir-34b, hsa-mir-548ao, hsa-mir-4523, hsa-mir-3691, hsa-mir-4315-2, hsa-mir-93, hsa-mir-218-2, hsa-mir-6728, hsa-mir-1273d, hsa-mir-6124, hsa-mir-4632, hsa-mir-106b,
hsa-mir-1233-2, hsa-mir-3917, hsa-mir-4519, hsa-mir-941-3, hsa-mir-6892, hsa-mir-3653, hsa-mir-9-3, hsa-mir-5001, hsa-mir-4323, hsa-mir-4441, hsa-mir-8086, hsa-mir-18a, hsa-mir-4326, hsa-mir-19b-1, hsa-mir-1913, hsa-mir-6780a, hsa-mir-3138, hsa-mir-6803, hsa-mir-1227, hsa-mir-3198-1, hsa-mir-362, hsa-mir-3164, hsa-mir-4312, hsa-mir-4452, hsa-mir-6819,
hsa-mir-3181, hsa-mir-548at, hsa-mir-4748, hsa-mir-4428, hsa-mir-502, hsa-mir-556, hsa-mir-1292, hsa-mir-1276, hsa-mir-3960, hsa-mir-4671, hsa-mir-147b, hsa-mir-2909, hsa-mir-4647, hsa-mir-4444-1, hsa-mir-548c, hsa-mir-3137, hsa-mir-887, hsa-mir-19a, hsa-mir-6070, hsa-mir-6511a-1, hsa-mir-1273f, hsa-mir-375, hsa-mir-6727, hsa-mir-6508, hsa-mir-4439,
hsa-mir-203a, hsa-mir-103a-2, hsa-mir-5582, hsa-mir-6776, hsa-mir-3140, hsa-mir-630, hsa-mir-6850, hsa-mir-339, hsa-mir-6738, hsa-mir-6512, hsa-mir-637, hsa-mir-6865, hsa-mir-5586, hsa-mir-1290, hsa-mir-555, hsa-mir-1343, hsa-mir-6786, hsa-mir-548h-3, hsa-mir-548ax, hsa-mir-182, hsa-mir-548s, hsa-mir-198, hsa-mir-1273a, hsa-mir-635, hsa-mir-3156-2,
hsa-mir-4715, hsa-mir-583, hsa-mir-6801, hsa-mir-6866, hsa-mir-608, hsa-mir-591, hsa-mir-4730, hsa-mir-1914, hsa-mir-2861, hsa-mir-6893, hsa-mir-7844, hsa-mir-3609, hsa-mir-4470, hsa-mir-4308, hsa-mir-4458, hsa-mir-204, hsa-mir-3135a, hsa-mir-3163, hsa-mir-558, hsa-mir-660, hsa-mir-550a-1, hsa-mir-30a, hsa-mir-4744, hsa-mir-34c, hsa-mir-6876,
hsa-mir-3115, hsa-mir-6811, hsa-mir-6768, hsa-mir-647, hsa-mir-224, hsa-mir-548j, hsa-mir-6804, hsa-mir-4735, hsa-mir-8066, hsa-mir-4655, hsa-mir-3613, hsa-mir-3177, hsa-mir-8085, hsa-mir-3125, hsa-mir-7705, hsa-mir-4786, hsa-mir-4747, hsa-mir-191, hsa-mir-5095, hsa-mir-3936, hsa-let-7a-1, hsa-mir-5706, hsa-mir-620, hsa-mir-6831, hsa-mir-425,
hsa-mir-3620, hsa-mir-5090, hsa-mir-6799, hsa-mir-1294, hsa-mir-30d, hsa-mir-2276, hsa-mir-6814, hsa-mir-1231, hsa-mir-6502, hsa-mir-6746, hsa-mir-548as, hsa-mir-559, hsa-mir-4480, hsa-let-7e, hsa-mir-7974, hsa-mir-151a, hsa-mir-4999, hsa-mir-6859-1, hsa-mir-6740, hsa-mir-638, hsa-mir-3150a, hsa-mir-6514, hsa-mir-6864, hsa-mir-4499, hsa-mir-6763,
hsa-mir-1537, hsa-mir-1266, hsa-mir-4635, hsa-mir-1278, hsa-mir-1908, hsa-mir-6789, hsa-mir-1233-1, hsa-mir-6767, hsa-mir-4453, hsa-mir-6751, hsa-mir-877, hsa-mir-5579, hsa-mir-4449, hsa-mir-15a, hsa-mir-6849, hsa-mir-566, hsa-mir-6084, hsa-mir-3935, hsa-mir-626, hsa-mir-744, hsa-mir-941-5, hsa-mir-548ar, hsa-mir-6810, hsa-mir-1258, hsa-mir-500a,
hsa-mir-4722, hsa-mir-4777, hsa-mir-664b, hsa-mir-4317, hsa-mir-4728, hsa-mir-4281, hsa-mir-103a-1, hsa-mir-1224, hsa-mir-579, hsa-mir-29b-2, hsa-mir-4784, hsa-mir-3170, hsa-mir-592, hsa-mir-593, hsa-mir-4668, hsa-mir-3614, hsa-mir-1271, hsa-mir-548w, hsa-mir-1226, hsa-mir-3171, hsa-mir-4727, hsa-mir-6871, hsa-mir-3659, hsa-mir-4723, hsa-mir-3688-2,
hsa-mir-4658, hsa-mir-8064, hsa-mir-3944, hsa-mir-5190, hsa-mir-6832, hsa-mir-6745, hsa-mir-6733, hsa-mir-99b, hsa-mir-4438, hsa-mir-210, hsa-mir-1273c, hsa-mir-6778, hsa-mir-4762, hsa-mir-3183, hsa-mir-4633, hsa-mir-6732, hsa-mir-1255a, hsa-mir-5581, hsa-mir-623, hsa-mir-625, hsa-mir-4448, hsa-mir-562, hsa-mir-3179-1, hsa-mir-6739, hsa-mir-25,
hsa-mir-4659a, hsa-mir-488, hsa-mir-3131, hsa-mir-4654, hsa-mir-3155a, hsa-mir-6859-3, hsa-mir-940, hsa-mir-3619, hsa-mir-3133, hsa-let-7d, hsa-mir-33b, hsa-mir-4434, hsa-mir-4755, hsa-mir-7161, hsa-mir-6511b-1, hsa-mir-17, hsa-mir-4696, hsa-mir-4263, hsa-mir-3677, hsa-mir-6877, hsa-mir-652, hsa-mir-548d-1, hsa-mir-4672, hsa-mir-607, hsa-mir-550b-2,
hsa-mir-3121, hsa-mir-5003, hsa-mir-107, hsa-mir-762, hsa-mir-6885, hsa-mir-1289-2, hsa-mir-3680-2, hsa-mir-1285-1, hsa-mir-30c-2, hsa-mir-6827, hsa-mir-3922, hsa-mir-4506, hsa-mir-5091, hsa-mir-6818, hsa-mir-939, hsa-mir-5572, hsa-mir-6759, hsa-mir-5687, hsa-mir-6870, hsa-mir-335, hsa-mir-16-1, hsa-mir-3173, hsa-mir-138-1, hsa-mir-6853, hsa-mir-6882,
hsa-mir-4724, hsa-mir-7855, hsa-mir-4761, hsa-mir-7106, hsa-mir-6748, hsa-mir-4782, hsa-mir-326, hsa-mir-1181, hsa-mir-378e, hsa-mir-3616, hsa-mir-941-2, hsa-mir-941-4

Transcription factor: BMI1 (BMI1 proto-oncogene, polycomb ring finger)
